GO term: ganglioside GM1 binding
Species: Homo sapiens
Database: Gene Ontology annotations
Description: Binding to ganglioside GM1.
Identifier: GO:1905573
Parent terms: is a carboxylic acid binding; is a ganglioside binding
Aspect: molecular function
Evidence codes: IBA biological aspect of ancestor; IDA direct assay

Genes annotated directly (3):
- RTN4R (reticulon 4 receptor): enables, IDA PMID:18411262; IBA
- EPDR1 (ependymin related 1): enables, IDA PMID:30729188
- PSAP (prosaposin): enables, IDA PMID:1454804
